# fatty acid elongase activity

Organism: Danio rerio
Source: Gene Ontology annotations
Aspect: molecular function
Evidence codes: IBA biological aspect of ancestor; IEA electronic annotation

Catalysis of the reaction: a very-long-chain acyl-CoA + H+ + malonyl-CoA = a very-long-chain 3-oxoacyl-CoA + CO2 + CoA. This reaction is the first (condensation) step of the four-step fatty acid elongation cycle in the endoplasmic reticulum that extends fatty acids of C-16 or longer with an additional 2-C unit.

Genes annotated directly (5):
- elovl7a (ELOVL fatty acid elongase 7a): enables, IEA
- elovl2 (ELOVL fatty acid elongase 2): enables, IEA
- elovl6 (ELOVL fatty acid elongase 6): enables, IEA; IBA
- elovl1b (ELOVL fatty acid elongase 1b): enables, IEA; IBA
- elovl8b (ELOVL fatty acid elongase 8b): enables, IEA; IBA

Identifier: GO:0009922
Synonyms: elongation of very long chain fatty acids activity; ELOVL; very-long-chain 3-ketoacyl-CoA synthase; very-long-chain 3-oxoacyl-CoA synthase; very-long-chain beta-ketoacyl-CoA synthase
Parent terms: is a acyltransferase activity, transferring groups other than amino-acyl groups
